GO term: establishment of protein localization to membrane
Species: Rattus norvegicus
Database: Gene Ontology annotations
Description: The directed movement of a protein to a specific location in a membrane.
Identifier: GO:0090150
Synonyms: establishment of protein localisation in membrane; establishment of protein localization in membrane
Parent terms: is a establishment of protein localization; is a localization within membrane
Child terms with annotated genes: protein targeting to membrane (79); protein transport into membrane raft (6); protein import into peroxisome membrane (6); protein insertion into membrane (52); establishment of protein localization to plasma membrane (61); establishment of protein localization to endoplasmic reticulum membrane (3); neurotransmitter receptor transport to plasma membrane (26); extraction of mislocalized protein from membrane (2); establishment of protein localization to postsynaptic membrane (23)
Aspect: biological process
Evidence codes: IEA electronic annotation; ISO sequence orthology

Genes annotated directly (6):
- Colq (collagen like tail subunit of asymmetric acetylcholinesterase): acts upstream of or within, ISO
- Frmpd1 (FERM and PDZ domain containing 1): involved in, IEA; ISO
- Get1 (guided entry of tail-anchored proteins factor 1): involved in, IEA
- Npc1 (NPC intracellular cholesterol transporter 1): involved in, IEA; ISO
- Rab11a (RAB11a, member RAS oncogene family): involved in, IEA; ISO
- Timm22 (translocase of inner mitochondrial membrane 22): involved in, IEA

Genes annotated directly: involved in, ISO (5):
- Bid (BH3 interacting domain death agonist)
- Braf (B-Raf proto-oncogene, serine/threonine kinase)
- Rab10 (RAB10, member RAS oncogene family)
- Rab11b (RAB11B, member RAS oncogene family)
- Syne3 (spectrin repeat containing, nuclear envelope family member 3)

Further genes annotated to more specific terms (202):
Clstn1, Cwh43, Gga3, Pex26, Dlg3, Sorl1, Cox18, Zdhhc15, Yif1b, Nme4, Ncf1, Sec61g, Micall1, Pikfyve, Tram1l1, Emc4, Golph3, Stx4, Golga4, Myo1c, Bax, Wdr83os, Adora1, Bbs1, Srpra,
Rilpl2, Rn7sl1, Tsc2, Cacng2, Vps37b, Nomo1, Reep2, Chml, Metazoa_SRP, Emc7, Ssr3, Golph3l, Afdn, Emc2, Myo5b, Stx3, Pick1, Vamp4, Zdhhc25, Phaf1, Emc10, Srp9, Gga2, Mtch2, Mal,
Srp14, Vamp7, Sec61b, Krt18, LOC102553980, Grip1, Zdhhc18, Sec61gl2, Tomm22, Oxa1l, Emc8, Pard3, Nsf, Vamp2, Sgta, Aqp11, Arfrp1, Macf1, Get3, Gorasp1, Hspa5, Lrrc1, Maip1, Stx2, Rab26,
Rab34, Zdhhc22, Mmgt1, Grip2, Tram2, Scrib, Atad1, Atp13a1, Ncln, Zdhhc1, Sptbn1, Blzf1, Ubl4a, Rab7a, Clip1, Ccdc47, Sgtb, Scarb2, Emc1, Rabggtb, Rabgef1, Zdhhc23, Pex3, Srp19, Tram1,
Rab31, Arl6ip1, Nsg1, Amn, Camlg, Rtp3, Mapk10, Emc9, Oga, Stx11, Ankrd13c, Mtch1, Arl6, Gorasp2, Sys1, Bag6, Slc1a1, Camk2a, Snx27, Sacm1l, Vamp5, Rab11fip3, LOC120099767, Rab3gap2, Sec63,
Mmgt2, Rab8a, Get4, Golga7b, Gga1, Washc1, Rab3gap1, Chmp4b, Rdx, Nectin3, Wnk1, Chm, Zdhhc3, Optn, Sec61a2, Atp6ap1, Zfand2b, Rilpl1, Lrrc7, Srp54a, Rtp2, ENSRNOG00000066262, Rab3ip, Grin3b, Cacnb1,
Vps35, Naca, Sec61a1, Samm50, Zdhhc2, Rftn1, Zdhhc12, Snap23, Glp1r, Tomm40, Ank3, Rtp1, Emc3, Zdhhc7, Mylk, Syt1, Bbs2, Snap47, Rtp4, Trarg1, Vamp3, Umod, Rapsn, Moap1, Tomm70,
Pex5, Cd24, Rab8b, Zdhhc4, Reep1, Srp14l1, Tmem126a, Erbin, Srp68, Pex19, Large1, Tmem147, Prepl, Vps37d, Srp72, Sec62, Pex16, Exoc4, Mtx1, Sec61gl4, Rab5if, Kif13a, Golga7, Zdhhc24, Vps37c,
Emc6, Tmco1
